# Uveal ectropion

Organism: Homo sapiens
Source: Human Phenotype Ontology gene annotations

Presence of iris pigment epithelium on the anterior surface of the iris.

Genes with this phenotype in their diseases (7):
- GRHL2 (grainyhead like transcription factor 2): Posterior polymorphous corneal dystrophy (ORPHA:98973, occasional)
- CPAMD8 (C3 and PZP like alpha-2-macroglobulin domain containing 8): anterior segment dysgenesis 8 (OMIM:617319, 3/4)
- COL8A2 (collagen type VIII alpha 2 chain): Posterior polymorphous corneal dystrophy (ORPHA:98973, occasional)
- LAMB2 (laminin subunit beta 2): Pierson syndrome (OMIM:609049, 1/4)
- VSX1 (visual system homeobox 1): Posterior polymorphous corneal dystrophy (ORPHA:98973, occasional)
- ZEB1 (zinc finger E-box binding homeobox 1): Posterior polymorphous corneal dystrophy (ORPHA:98973, occasional)
- OVOL2 (ovo like zinc finger 2): posterior polymorphous corneal dystrophy 1 (OMIM:122000); Posterior polymorphous corneal dystrophy (ORPHA:98973, occasional)

Identifier: HP:0025358
Synonyms: Ectropion uveae
Parent terms: is a Abnormality iris morphology
